purine nucleobase binding
Mus musculus, Gene Ontology annotations

Binding to a purine nucleobase, an organic nitrogenous base with a purine skeleton.

Identifier: GO:0002060
Synonyms: purine base binding
Parent terms: is a nucleobase binding
Child terms with annotated genes: adenine binding (1)
Aspect: molecular function
Evidence codes: IEA electronic annotation; ISO sequence orthology

Genes annotated directly (3):
- Pygl (liver glycogen phosphorylase): enables, IEA; ISO
- Pnp (purine-nucleoside phosphorylase): enables, ISO
- Pnp2 (purine-nucleoside phosphorylase 2): enables, ISO

Further genes annotated to more specific terms (1):
Aprt
